Disease: Brown-Vialetto-Van Laere syndrome 1
Species: Rattus norvegicus
Database: Rat Genome Database disease ontology annotations
Description: A Brown-Vialetto-Van Laere syndrome that is characterized by progressive bulbar palsy with sensorineural deafness that has material basis in homozygous or compound heterozygous mutation in the C20ORF54 gene (SLC52A3) on chromosome 20p13.
Identifier: DOID:0080785
Synonyms: BVVLS1
Parent terms: is a Brown-Vialetto-Van Laere syndrome; is a autosomal recessive disease
Evidence codes: ISO sequence orthology

Genes annotated directly (2):
- Slc52a2 (solute carrier family 52 member 2): ISO from ClinVar PMID:24253200
- Slc52a3 (solute carrier family 52 member 3): ISO from OMIM; ISO from ClinVar PMID:16199547
